N5-Formyl-THF
Homo sapiens, Harmonizome dataset HMDB Metabolites of Enzymes

Link: http://www.hmdb.ca/metabolites/HMDB01562
Set type: metabolite
Association: protein-metabolite associations by manual literature curation
Measurement: association by literature curation

Genes (7):
AMT TYMS ABCC2 ABCC3 FTCD MTHFS ABCC4
